microRNA set: PNPLA6
Species: Homo sapiens
Database: miEAA, miRTarBase mature

microRNAs (67):
- hsa-miR-103a-3p
- hsa-miR-1233-5p
- hsa-miR-1249-5p
- hsa-miR-1273h-5p
- hsa-miR-1321
- hsa-miR-149-3p
- hsa-miR-15a-5p
- hsa-miR-15b-5p
- hsa-miR-16-5p
- hsa-miR-195-5p
- hsa-miR-214-3p
- hsa-miR-30b-3p
- hsa-miR-335-5p
- hsa-miR-34a-5p
- hsa-miR-3619-5p
- hsa-miR-3689a-3p
- hsa-miR-3689b-3p
- hsa-miR-3689c
- hsa-miR-424-5p
- hsa-miR-4510
- hsa-miR-4524a-5p
- hsa-miR-4524b-5p
- hsa-miR-455-3p
- hsa-miR-4640-3p
- hsa-miR-4651
- hsa-miR-4685-5p
- hsa-miR-4716-3p
- hsa-miR-4722-5p
- hsa-miR-4723-5p
- hsa-miR-4728-5p
- hsa-miR-4739
- hsa-miR-4756-5p
- hsa-miR-4779
- hsa-miR-497-5p
- hsa-miR-503-5p
- hsa-miR-5698
- hsa-miR-608
- hsa-miR-610
- hsa-miR-6127
- hsa-miR-6129
- hsa-miR-6130
- hsa-miR-6133
- hsa-miR-6165
- hsa-miR-646
- hsa-miR-6732-5p
- hsa-miR-6752-5p
- hsa-miR-6756-5p
- hsa-miR-6766-5p
- hsa-miR-6778-5p
- hsa-miR-6779-5p
- hsa-miR-6780a-5p
- hsa-miR-6782-5p
- hsa-miR-6785-5p
- hsa-miR-6794-5p
- hsa-miR-6797-5p
- hsa-miR-6798-3p
- hsa-miR-6799-5p
- hsa-miR-6837-5p
- hsa-miR-6838-5p
- hsa-miR-6842-5p
- hsa-miR-6870-5p
- hsa-miR-6883-5p
- hsa-miR-7106-5p
- hsa-miR-7110-5p
- hsa-miR-7111-5p
- hsa-miR-7113-5p
- hsa-miR-761
